# HIST1H2BC

Organism: Homo sapiens
Source: miEAA, NPInter mature

microRNAs (15):
- hsa-miR-16-1-3p
- hsa-miR-208b-3p
- hsa-miR-320b
- hsa-miR-208a-3p
- hsa-miR-320a-3p
- hsa-miR-608
- hsa-miR-890
- hsa-miR-3170
- hsa-miR-1-3p
- hsa-miR-31-5p
- hsa-miR-1276
- hsa-miR-625-3p
- hsa-miR-206
- hsa-miR-744-3p
- hsa-miR-613
